proprioception involved in equilibrioception (GO:0051355)
Mus musculus, miEAA, GO Annotations indirect mature

microRNAs (3):
- mmu-miR-290a-5p
- mmu-miR-292a-5p
- mmu-miR-692
